Organism: Homo sapiens
Source: Enrichr library Jensen COMPARTMENTS
Set type: proteins located in a subcellular compartment
Resource: http://compartments.jensenlab.org/

Genes (417):
AADAT, AASS, ABAT, ABCE1, ABHD10, ACAD10, ACAD8, ACADL, ACADM, ACADS, ACADSB, ACADVL, ACAT1, ACO2, ACOT2, ACOT9, ACSF2, ACSF3, ACSM1, ACSM2A, ACSM2B, ACSM3, ACSM4, ACSM5, ACSM6,
ACSS1, ADHFE1, ADPRS, AGXT, AGXT2, AK3, AK4, AKR1B15, ALAS1, ALAS2, ALDH1B1, ALDH1L2, ALDH2, ALDH4A1, ALDH5A1, ALDH6A1, ALDH7A1, ALKBH7, AMT, ARG2, ARL2, ARL2BP, ATAD3A, ATG4D, ATP5F1A,
ATP5F1B, ATP5F1C, ATP5F1E, ATP5PB, ATXN3, ATXN3L, AUH, BCAT2, BCKDHA, BCKDHB, BCKDK, BCL2L1, BCO2, BDH1, BLOC1S1, BTD, C1QBP, CA5A, CA5B, CARS2, CASQ1, CBR4, CCAR2, CHCHD1, CHPF,
CIMAP2, CLPP, CLPX, COASY, COQ3, CPS1, CREB1, CS, CYP11A1, CYP27A1, D2HGDH, DAP3, DARS2, DBT, DDX28, DECR1, DGUOK, DHFR2, DHRS2, DHTKD1, DHX30, DIMT1, DLAT, DLD, DLST,
DMGDH, DNA2, DNAJA3, DTYMK, DUSP21, E7EVK2, EARS2, ECHS1, ECI1, ELAC2, ERAL1, ERBB4, ETFA, ETFB, ETFBKMT, ETFDH, ETHE1, ETNPPL, FARS2, FASTK, FASTKD2, FASTKD5, FDX1, FDX2, FDXR,
FECH, FH, FLAD1, FPGS, FXN, GADD45GIP1, GARS1, GCDH, GCSH, GFM1, GFM2, GLDC, GLRX2, GLRX5, GLS, GLS2, GLUD1, GLYAT, GOT2, GPT2, GPX1, GRPEL1, GRPEL2, GRSF1, GSR,
GSTK1, GUF1, HADH, HADHA, HADHB, HAGH, HARS2, HIBADH, HIBCH, HMGCL, HMGCS2, HSD17B10, HSD17B8, HSPA1L, HSPA9, HSPD1, HSPE1, HYKK, IARS2, IBA57, IDH2, IDH3A, IDH3B, IDH3G, ISCA1,
ISCU, IVD, KARS1, KGD4, LACTB2, LARS2, LDHAL6B, LIAS, LIPT1, LIPT2, LONP1, LRPPRC, LRRC59, LRRK2, LYRM4, LYRM7, MAIP1, MALSU1, MARS2, MCCC1, MCCC2, MCEE, MCL1, MDH2, ME2,
ME3, MIPEP, MLYCD, MMAA, MMAB, MMUT, MPG, MPV17L2, MRPL10, MRPL11, MRPL12, MRPL13, MRPL14, MRPL15, MRPL16, MRPL17, MRPL18, MRPL19, MRPL2, MRPL20, MRPL21, MRPL22, MRPL23, MRPL27, MRPL28,
MRPL3, MRPL32, MRPL33, MRPL34, MRPL35, MRPL36, MRPL37, MRPL39, MRPL4, MRPL40, MRPL41, MRPL42, MRPL43, MRPL46, MRPL47, MRPL48, MRPL49, MRPL51, MRPL52, MRPL55, MRPL57, MRPL58, MRPL9, MRPS11, MRPS12,
MRPS14, MRPS15, MRPS16, MRPS17, MRPS18A, MRPS18B, MRPS18C, MRPS2, MRPS21, MRPS22, MRPS24, MRPS26, MRPS28, MRPS31, MRPS33, MRPS35, MRPS5, MRPS6, MRPS7, MRPS9, MRRF, MTERF1, MTERF2, MTERF4, MTG1,
MTG2, MTHFD1L, MTHFD2, MTHFD2L, MTHFS, MTRF1L, MTRFR, NAGS, NARS2, NAXD, NAXE, NDUA7, NDUFA10, NDUFA7, NDUFA9, NDUFAB1, NDUFAF7, NDUFS1, NDUFS2, NDUFS3, NDUFS7, NDUFS8, NFS1, NME4, NR3C1,
NSUN3, NSUN4, NT5M, NUBPL, NUDT1, NUDT13, NUDT2, NUDT9, OAT, OGDH, OGDHL, OTC, OXCT1, PABPC5, PAM16, PARG, PARK7, PARS2, PC, PCCA, PCCB, PCK2, PDE12, PDE2A, PDHA1,
PDHA2, PDHB, PDHX, PDK1, PDK2, PDK3, PDK4, PDP1, PDP2, PDPR, PDSS1, PDSS2, PHYKPL, PIN4, PITRM1, PMPCA, PMPCB, POLG, POLG2, POLRMT, PPA2, PPIF, PPM1K, PRDX3, PRDX5,
PRIMPOL, PRODH, PRORP, PTCD1, PUS1, PYCR1, PYCR2, QARS, RAD51, RARS2, REXO2, RNASEL, RPS3, SARDH, SARS2, SCO2, SDHAF1, SDHAF2, SDHAF3, SDHAF4, SHC1, SHMT2, SIRT3, SIRT4, SIRT5,
SLC25A5, SOD1, SOD2, SSBP1, SUCLA2, SUCLG1, SUCLG2, SUOX, SUPV3L1, TARS2, TDRD7, TEFM, TERT, TFAM, TFB1M, TFB2M, THEM4, THEM5, TIMM44, TK2, TMLHE, TOP1MT, TP53, TP53AIP1, TRAP1,
TRIT1, TRMT10C, TRMT5, TRMT61B, TRNT1, TSFM, TST, TUFM, TWNK, TXN2, TXNRD2, TYMS, UQCC2, VDAC1, VDAC2, WARS2, YARS2

Gene list: Mitochondrial matrix
